Organism: Homo sapiens
Source: Enrichr library CellMarker Augmented 2021
Set type: marker genes of a cell type
Resource: http://biocc.hrbmu.edu.cn/CellMarker/

Genes (100):
- ABLIM3 (actin binding LIM protein family member 3)
- ACVRL1 (activin A receptor like type 1)
- ADGRF5 (adhesion G protein-coupled receptor F5)
- ADGRL4 (adhesion G protein-coupled receptor L4)
- AFAP1L1 (actin filament associated protein 1 like 1)
- ANGPTL2 (angiopoietin like 2)
- APLNR (apelin receptor)
- AQP1 (aquaporin 1 (Colton blood group))
- ARHGEF15 (Rho guanine nucleotide exchange factor 15)
- BCL6B (BCL6B transcription repressor)
- BGN (biglycan)
- C1QTNF5 (C1q and TNF related 5)
- CALCRL (calcitonin receptor like receptor)
- CCL14 (C-C motif chemokine ligand 14)
- CCL21 (C-C motif chemokine ligand 21)
- CD34 (CD34 molecule)
- CD93 (CD93 molecule)
- CDH5 (cadherin 5)
- CFH (complement factor H)
- CLDN5 (claudin 5)
- CLEC14A (C-type lectin domain containing 14A)
- CLEC3B (C-type lectin domain family 3 member B)
- COL15A1 (collagen type XV alpha 1 chain)
- COL4A1 (collagen type IV alpha 1 chain)
- COL4A2 (collagen type IV alpha 2 chain)
- COX4I2 (cytochrome c oxidase subunit 4I2)
- COX7A1 (cytochrome c oxidase subunit 7A1)
- CYYR1 (cysteine and tyrosine rich 1)
- DAB2 (DAB adaptor protein 2)
- DCN (decorin)
- DPT (dermatopontin)
- DYSF (dysferlin)
- ECSCR (endothelial cell surface expressed chemotaxis and apoptosis regulator)
- EDNRB (endothelin receptor type B)
- EMCN (endomucin)
- ENG (endoglin)
- EPAS1 (endothelial PAS domain protein 1)
- ERG (ETS transcription factor ERG)
- FABP4 (fatty acid binding protein 4)
- FGD5 (FYVE, RhoGEF and PH domain containing 5)
- FHL5 (four and a half LIM domains 5)
- FMOD (fibromodulin)
- GGT5 (gamma-glutamyltransferase 5)
- GJA4 (gap junction protein alpha 4)
- GJA5 (gap junction protein alpha 5)
- GPIHBP1 (glycosylphosphatidylinositol anchored high density lipoprotein binding protein 1)
- GPR4 (G protein-coupled receptor 4)
- GSN (gelsolin)
- HTRA1 (HtrA serine peptidase 1)
- HTRA3 (HtrA serine peptidase 3)
- IGFBP7 (insulin like growth factor binding protein 7)
- IL33 (interleukin 33)
- ISLR (immunoglobulin superfamily containing leucine rich repeat)
- KDR (kinase insert domain receptor)
- LAMA4 (laminin subunit alpha 4)
- LDB2 (LIM domain binding 2)
- LRRC32 (leucine rich repeat containing 32)
- LTBP2 (latent transforming growth factor beta binding protein 2)
- LYVE1 (lymphatic vessel endothelial hyaluronan receptor 1)
- MCAM (melanoma cell adhesion molecule)
- MEDAG (mesenteric estrogen dependent adipogenesis)
- MEOX2 (mesenchyme homeobox 2)
- MGP (matrix Gla protein)
- MMP2 (matrix metallopeptidase 2)
- MMRN2 (multimerin 2)
- MYCT1 (MYC target 1)
- MYL9 (myosin light chain 9)
- NOTCH4 (notch receptor 4)
- PEAR1 (platelet endothelial aggregation receptor 1)
- PLSCR4 (phospholipid scramblase 4)
- PLVAP (plasmalemma vesicle associated protein)
- PODN (podocan)
- POSTN (periostin)
- PTPRB (protein tyrosine phosphatase receptor type B)
- RAMP2 (receptor activity modifying protein 2)
- RAMP3 (receptor activity modifying protein 3)
- RASL12 (RAS like family 12)
- REM1 (RRAD and GEM like GTPase 1)
- RGS5 (regulator of G protein signaling 5)
- RHOJ (ras homolog family member J)
- RNASE1 (ribonuclease A family member 1, pancreatic)
- ROBO4 (roundabout guidance receptor 4)
- SELE (selectin E)
- SHE (Src homology 2 domain containing E)
- SHROOM4 (shroom family member 4)
- SLCO2A1 (solute carrier organic anion transporter family member 2A1)
- SOX17 (SRY-box transcription factor 17)
- SOX18 (SRY-box transcription factor 18)
- SPARC (secreted protein acidic and cysteine rich)
- SPARCL1 (SPARC like 1)
- STAB1 (stabilin 1)
- SYNPO (synaptopodin)
- TDRD10 (tudor domain containing 10)
- TEK (TEK receptor tyrosine kinase)
- THBD (thrombomodulin)
- TIE1 (tyrosine kinase with immunoglobulin like and EGF like domains 1)
- TM4SF18 (transmembrane 4 L six family member 18)
- TNS1 (tensin 1)
- TNS2 (tensin 2)
- VWF (von Willebrand factor)

Gene set: Endothelial cell:White Adipose Tissue
